Organism: Homo sapiens
Source: KEA3, GTEx.coexp library
Content: genes co-expressed with the kinase across GTEx samples

Co-expressed genes (300):
ABCB7, ABCF1, ABLIM2, ABRAXAS2, ADRM1, ADSL, ADSS1, AFG3L2, AIMP2, ALPK3, AMER1, AMOTL1, AMPD3, ANKRD23, ANKRD39, ART1, ASB12, ASB16, ASB2, ASB8, ATG4A, ATP2A1, ATP2A1-AS1, BCL2L13, BEST3,
BIN1, BRF2, C19orf47, CACNG1, CACNG6, CAND2, CARM1, CCDC43, CDV3, CEBPZ, CEP20, CFAP61, CHAC1, CHAF1B, CHMP1B, CHRNA10, CHRNB1, CHRND, CKM, CLIP1, CLTCL1, CMYA5, CNKSR1, COPS3, COQ8A,
COX10, CSNK2A1, CTDNEP1, CUL4A, CUL5, CYB5R1, CYREN, DCAF6, DDI2, DDX19A, DDX54, DDX59, DHRS7, DHX37, DIAPH1, DIO2-AS1, DNAJA3, DNASE1L1, DPH2, DPP9, DUSP13B, DUSP29, E2F6, ECPAS, EGLN1,
EIF3C, EIF3J, EIF4EBP3, EMC6, ENDOG, ENO3, EPS15L1, EXOC8, EXOSC5, EYA4, FAM222B, FASTKD4, FASTKD5, FBXO10, FEM1A, FHIP1A, FHL3, FLII, GLRX, GNPAT, GTF2IRD1, HECTD1, HEXIM2, HIF1AN, HJV,
HMGN3-AS1, IDI2, IL6R, ILRUN, IP6K3, ITIH6, JPH1, JSRP1, KANSL2, KARS1, KCMF1, KCNA7, KCNJ11, KEAP1, KIAA1217, KLHL21, KLHL30, KLHL40, KLHL41, KPNA1, KPNA3, KPNA4, L2HGDH, LBX1, LINC01996,
LINGO4, LIX1L-AS1, LPIN1, LRRC2, LRRC47, MACROD1, MAFA, MAP2K7, MAP3K14, MAPK12, MCPH1, MEMO1, MIOS, MRLN, MRM3, MRPL14, MRPS18A, MRPS18B, MYBPC1, MYBPC2, MYL1, MYL11, MYLK2, MYO18A, MYO18B,
MYOD1, MYOZ1, MYPN, NAA50, NARS2, NEB, NEDD4, NEU3, NOP14, NOP16, NOP9, NPLOC4, NT5C3A, NUDT19, OBSCN, OGFOD1, OPTN, OSBPL11, P2RX6, P2RY2, PABPC4, PARVB, PCBD2, PCBP1, PCNT,
PDCD2L, PERM1, PFKM, PGAM5, PGM1, PHKA1, PHKG1, PHTF2, PITX2, PITX3, PLAA, PLEKHF1, POLR3E, POPDC3, PPP1R27, PPP3CC, PPP6C, PPTC7, PREP, PRICKLE3, PRKAG3, PRKAR2A, PROB1, PSMA7, PSMC1,
PSMD11, PSMD12, PSMD3, PSMD7, PSMD8, PTCD1, PVRIG, PYGM, QRSL1, RAB12, RAD23A, RAF1, RAI1-AS1, RAPGEF1, RAPSN, RASA4, RASA4B, RINT1, RNF123, RNFT1-DT, RORC, RPAP1, RPP25L, RPUSD4, RRAGD,
RYR1, SAR1B, SCN4A, SIX2, SIX4, SLC16A10, SLC19A2, SLC22A5, SLC29A2, SLC35A4, SLC7A6, SLC8A3, SMG1, SMG1P5, SMTNL2, SNORA31B, SNORD116-12, SPPL2A, SPRTN, SPTB, STAC3, STIM1, STRIT1, STX17, SYPL2,
TADA2B, TAF12-DT, TATDN1, TBX1, TBX15, TEAD4, THRAP3, TIMM29, TMEM11, TMEM161A, TMEM186, TMEM201, TMEM233, TMEM38A, TMOD4, TNNC2, TNNI2, TNNT1, TNNT3, TOM1, TOX4, TPM3, TRDN, TRIM52-AS1, TRIM54,
TRIM63, TRIM72, TRPT1, TSR1, TTI1, TTN, UBAC1, UBE2G1, UBE3A, UBFD1, UBR3, UCP3, USO1, USP13, USP38, USP39, UTP11, WDR74, WHAMM, YBX3, ZBED1, ZBTB43, ZNF485, ZNF579, ZNF672

Kinase: MKNK2 (MAPK interacting serine/threonine kinase 2)
